Disease: hereditary spastic paraplegia 55
Species: Mus musculus
Database: Alliance of Genome Resources disease annotations
Description: A hereditary spastic paraplegia that has material basis in mutation in the C12ORF65 gene on chromosome 12q24.
Identifier: DOID:0110807
Synonyms: autosomal recessive spastic paraplegia 55; autosomal recessive spastic paraplegia type 55; SPG55
Parent terms: is a autosomal recessive disease; is a hereditary spastic paraplegia
Evidence codes: IEA electronic annotation

Associated genes (1):
- Mtrfr (mitochondrial translation release factor in rescue): implicated via orthology, IEA based on MTRFR (Hsa)
